Organism: Homo sapiens
Source: Rat Genome Database disease ontology annotations
Evidence codes: EXP inferred from experiment; IAGP association of genotype and phenotype; IEP expression pattern; ISO sequence orthology

Genes annotated directly (4):
- KDR (kinase insert domain receptor): ISO PMID:10554031
- MXI1 (MAX interactor 1, dimerization protein): IAGP from ClinVar; IAGP PMID:10470286
- NRAS (NRAS proto-oncogene, GTPase): EXP from CTD PMID:16239399
- VEGFA (vascular endothelial growth factor A): IEP PMID:10554031

Disease: neurofibrosarcoma
A malignant tumor that arises from small cutaneous nerves, is locally aggressive, and has a potential for metastasis. Characteristic histopathologic features include proliferating atypical spindle cells with slender wavy and pointed nuclei, hypocellular areas, and areas featuring organized whorls of fibroblastic proliferation. The most common primary sites are the extremities, retroperitoneum, and trunk. These tumors tend to present in childhood, often in association with NEUROFIBROMATOSIS 1. (From DeVita et al., Cancer: Principles & Practice of Oncology, 5th ed, p1662; Mayo Clin Proc 1990 Feb;65(2):164-72)
Identifier: DOID:3512
Synonyms: neurofibrosarcomas; neurogenic sarcoma; neurogenic sarcomas; neurosarcoma
Parent terms: is a fibrosarcoma; is a neurofibroma
